guanyl ribonucleotide binding (GO:0032561)
Caenorhabditis elegans, WormEnrichr library Coexpression Predicted GO Molecular Function 2018

Set type: genes predicted for the term from their co-expression with genes already linked to it

Genes (90):
aex-3, ags-3, alr-1, arf-1, atat-2, atf-6, C17H11.6, cap-1, cap-2, ced-10, ceh-20, ceh-48, cest-19, cfz-2, cnb-1, cpna-5, cst-1, cwn-2, daf-19, dct-1, dlg-1, dpy-27, dsh-1, efn-2, egl-30,
elof-1, elt-6, epc-1, exc-4, exc-9, F10E7.9, F47G4.4, fox-1, glc-3, gldi-4, goa-1, gtf-2A2, his-71, his-72, hmg-1.2, hst-3.2, htz-1, ife-2, ife-4, jmjd-3.1, jnk-1, klc-2, kvs-2, ldb-1, let-60,
lgg-2, madd-2, mapk-15, marc-4, mec-8, mig-10, mig-2, nsy-4, pat-9, pha-4, pkn-1, pmk-2, pmk-3, pptr-1, pros-1, ptp-3, puf-9, rab-14, rab-28, rabr-1, rgs-1, sad-1, snf-1, sox-2, sucl-1,
sup-12, syd-1, syd-2, syd-9, T10B5.4, tbb-4, ttyh-1, unc-108, unc-115, unc-129, unc-130, unc-18, unc-5, unc-86, unc-97
